Organism: Rattus norvegicus
Source: Gene Ontology annotations
Aspect: molecular function
Evidence codes: IBA biological aspect of ancestor; IEA electronic annotation; IPI physical interaction; ISO sequence orthology; ISS sequence or structural similarity

Genes annotated directly (6):
- Baiap2 (BAR/IMD domain containing adaptor protein 2): enables, ISS; IEA; ISO
- Baiap2l1 (BAR/IMD domain containing adaptor protein 2 like 1): enables, ISS; ISO
- Csk (C-terminal Src kinase): enables, IPI with UniProtKB:P29352 PMID:8890164
- Cttn (cortactin): enables, IPI with Dnm3 PMID:15741233; IPI with Dock4 PMID:23536706; IPI with Cttnbp2 PMID:9813110
- Garem1 (GRB2 associated regulator of MAPK1 subtype 1): enables, IBA; IEA; ISO
- Rabac1 (Rab acceptor 1): enables, IPI with Vamp2 PMID:9341137

Genes annotated directly: enables, ISO (9):
- Yap1 (Yes1 associated transcriptional regulator)
- Prpf40a (pre-mRNA processing factor 40A)
- Pfn1 (profilin 1)
- Tcerg1 (transcription elongation regulator 1)
- Wbp4 (WW domain binding protein 4)
- Cyld (CYLD lysine 63 deubiquitinase)
- Sh3d19 (SH3 domain containing 19)
- Nedd4 (NEDD4 E3 ubiquitin protein ligase)
- Apbb1 (amyloid beta precursor protein binding family B member 1)

Genes annotated directly: enables, IEA; ISO (4):
- Ccnd1 (cyclin D1)
- Abl1 (ABL proto-oncogene 1, non-receptor tyrosine kinase)
- Itsn1 (intersectin 1)
- Gigyf2 (GRB10 interacting GYF protein 2)

GO term: proline-rich region binding
Binding to a proline-rich region, i.e. a region that contains a high proportion of proline residues, in a protein.
Identifier: GO:0070064
Parent terms: is a protein binding
